# lncRNA binding

Organism: Drosophila melanogaster
Source: Gene Ontology annotations
Aspect: molecular function
Evidence codes: IDA direct assay; IMP mutant phenotype; IPI physical interaction

Binding to a long noncoding RNA (lncRNA).

Genes annotated directly (12):
- cactin (cactin): enables, IDA (has input lncRNA:Vinr) PMID:31917956
- DIP1 (DISCO Interacting Protein 1): enables, IDA (has input sisRNA:1; part of lncRNA catabolic process) PMID:28970471
- mle (maleless): enables, IPI with lncRNA:roX2 PMID:23084835; IDA (has input RNAcentral:URS00003DAD4B_7227) PMID:23870142; IDA (has input lncRNA:roX2) PMID:25158899; IDA (has input RNAcentral:URS00003DAD4B_7227) PMID:26545078; 2 more
- mof (males absent on the first): enables, IDA (has input RNAcentral:URS00003DAD4B_7227) PMID:11014199
- msl-2 (male-specific lethal 2): enables, IDA (has input RNAcentral:URS00003DAD4B_7227) PMID:18086881; IDA (has input RNAcentral:URS00003DAD4B_7227) PMID:23870142; IDA (has input RNAcentral:URS00003DAD4B_7227) PMID:33208948
- msl-3 (male-specific lethal 3): enables, IDA (has input RNAcentral:URS00003DAD4B_7227) PMID:11014199
- Rel (Relish): enables, IPI with asRNA:CR11538 (has input asRNA:CR11538) PMID:37956726
- sisRNA:1 (stable intronic sequence RNA 1): enables, IMP (has input asRNA:ASTR; part of lncRNA-mediated post-transcriptional gene silencing; part of germ-line stem-cell niche homeostasis) PMID:28970471
- stau (staufen): enables, IDA (has input lncRNA:cherub) PMID:29580384
- Su(var)3-3 (Suppressor of variegation 3-3): enables, IPI with hpRNA:CR32205, hpRNA:CR32207, hpRNA:CR33940 PMID:36044841
- Syp (Syncrip): enables, IDA (has input lncRNA:cherub) PMID:29580384
- Unr (Upstream of N-ras): enables, IDA (has input lncRNA:roX1; has input lncRNA:roX2) PMID:19168682; IDA (has input lncRNA:roX2) PMID:25158899

Identifier: GO:0106222
Synonyms: long noncoding RNA binding
Parent terms: is a RNA binding
